Organism: Saccharomyces cerevisiae S288C
Source: Alliance of Genome Resources disease annotations
Evidence codes: IEA electronic annotation; ISS sequence or structural similarity

Associated genes (11):
- MYO1 (myosin 1): implicated via orthology, IEA based on Mhc (Dme)
- YMR1 (phosphatidylinositol-3-phosphatase YMR1): implicated via orthology, IEA based on mtm (Dme)
- AMD1 (AMP deaminase): implicated via orthology, IEA based on AMPD1 (Hsa)
- TPM1 (tropomyosin TPM1): implicated via orthology, IEA based on TPM2 (Hsa)
- YML096W (putative asparagine synthase): implicated via orthology, IEA based on Asnsd1 (Mmu)
- PFY1 (profilin): implicated via orthology, IEA based on chic (Dme)
- HMG2 (hydroxymethylglutaryl-CoA reductase (NADPH) HMG2): implicated via orthology, IEA based on Hmgcr (Dme)
- HMG1 (hydroxymethylglutaryl-CoA reductase (NADPH) HMG1): implicated via orthology, IEA based on Hmgcr (Dme)
- RPT6 (proteasome regulatory particle base subunit RPT6): implicated, ISS based on VCP (Hsa) PMID:28542158
- YJL070C (metallo-dependent hydrolase superfamily protein): implicated via orthology, IEA based on AMPD1 (Hsa)
- ACT1 (actin): implicated via orthology, IEA based on Act88F (Dme)

Further genes annotated to more specific terms (122):
AAC1, AAC3, ABF2, ALA1, AQY1, ATP1, ATP6, BET1, BOS1, CCC2, CCH1, CDC48, CKI1, COA6, COF1, COX10, COX11, COX12, COX13, COX15, COX3, CQD1, CTA1, CTT1, CUP9,
CYK3, DML1, DNA2, DYN1, EKI1, ERG13, ERS1, ERV1, ESBP6, FAD1, FIS1, FZO1, GCD6, GIS2, GLR1, GPM1, GPM2, HRP1, HRR25, HSC82, HSF1, HSP82, ISU1, ISU2, LSC2,
MCH2, MCH4, MCH5, MEU1, MGM1, MIP1, MIX17, MLC1, MLC2, MLH2, MNN14, MNN4, MRM2, MSS4, MSY1, MTR10, NHP10, NOP13, NPL3, NUC1, PAH1, PET191, PET9, PFK1, PFK2,
PHS1, PMT2, PMT3, PMT4, PMT6, PSA1, PTP1, PUS1, PUS2, RNH1, RNR1, RNR2, RNR3, RNR4, RQT4, RSO55, RSP5, RVS161, RVS167, SCO1, SDH2, SGN1, SHE4, SIS1, SLM3,
SOD2, STE24, SUI2, TCA17, TIM22, TIM23, tL(UAA)Q, TOM20, TOP3, TOR1, TOR2, TRE1, TRM5, TUB1, TUB3, TUB4, VAS1, VMA21, VPS1, YAH1, YLR001C, YPK3

Disease: myopathy
A muscular disease in which the muscle fibers do not function resulting in muscular weakness.
Identifier: DOID:423
Synonyms: Myopathic Condition; Myopathic Conditions; Myopathies
Parent terms: is a muscle tissue disease
Child terms with annotated genes: X-linked myopathy with excessive autophagy (1); myoglobinuria (4); myofibrillar myopathy (3); rhabdomyolysis-myalgia syndrome (1); congenital myopathy (21); myositis (15); mitochondrial myopathy (44); muscular atrophy (25); myopathy of extraocular muscle (1); muscular dystrophy (36)
